Organism: Drosophila melanogaster
Source: Gene Ontology annotations
Aspect: cellular component
Evidence codes: IEA electronic annotation

Genes annotated directly (1):
- alphaCOP (Coat Protein (coatomer) alpha): located in, IEA

Further genes annotated to more specific terms (8):
gammaCOP epsilonCOP deltaCOP Arf1 CG5946 zetaCOP beta'COP betaCOP

GO term: COPI-coated vesicle
A vesicle with a coat formed of the COPI coat complex proteins. COPI-coated vesicles are found associated with Golgi membranes at steady state, are involved in Golgi to endoplasmic reticulum (retrograde) vesicle transport, and possibly also in intra-Golgi transport.
Identifier: GO:0030137
Parent terms: is a Golgi-associated vesicle; is a coated vesicle
Child terms with annotated genes: COPI-coated vesicle membrane (9)
